ZHX3 (zinc fingers and homeoboxes 3)
Homo sapiens, ChEA3 tissue library, muscle

Content: genes co-expressed with the factor in samples of this tissue

Co-expressed genes (300):
CALCOCO2, AR, CC2D1B, ZEB1, DAAM2, NF2, IKBKB, P2RX6, STEAP3, UBE3B, FOXO3, KLF9, MSI2, PHF20, TGFBRAP1, SYNC, OTUD7B, ZBTB47, CDK5RAP2, NBR1, TRIM72, SMARCA2, ZNF366, CASTOR2, EXOC4,
ZFYVE9, CEP112, H6PD, FKBP5, NOP9, NXPE3, FBXO31, TPCN1, NT5C1A, SNX29, VPS26C, PLEC, PBXIP1, PYDC1, TAPBPL, ZNF438, FOXN3, EZH1, KIF13B, SNX21, MAVS, MAP3K5, GLUL, GIGYF2, RYR1,
BORCS5, PTPN14, PCYT1A, CPED1, MGLL, TMT1A, UBOX5, LRRC30, ZFYVE26, LSP1, MTMR3, CEP104, PALMD, TEP1, IP6K3, CACNA1S, TEX2, AMFR, SYNPO2, CLTCL1, HLCS, SIX1, INO80, SCN4A, AGPAT3,
ZBTB16, MUSK, SLC9A8, DIAPH2, AP5S1, EEF2K, TMBIM1, MAP3K14, ZFP91, SIM1, ROCK2, ANKRD28, ARHGEF6, THRB, NLRC5, DAPK2, SLC27A1, TNS2, MYPN, BICRAL, TXNRD2, KANSL3, HOMER2, BCL2L13, VSIG10,
DUSP10, SLC8A3, FHIP1A, ATG14, ARMC8, ASB5, HERC2, CEP68, HMCN2, SGCA, IRS1, ACSM5, RPTOR, NFE2L1, PNPO, FYCO1, NOS1, KLHL33, ZBED1, STIMATE, NRAP, RBL2, CLIP1, FGD4, RXRA,
UBAP1L, RGS9BP, PARVB, OBSCN, PER2, ZNF839, ZXDA, PRKAG3, MLXIP, ARHGEF10L, DES, CASTOR3P, LRRFIP2, ATP2A1, MAP4, SFMBT1, PGPEP1, ANKRD10, CALCOCO1, ATP2B2, TOR1AIP1, CCDC9B, KIF1C, GANC, JSRP1,
PLA2G4C, MEGF9, LIMCH1, CAT, MYBPC2, SORT1, PKD1L1, NEB, TSC1, ARNT, DIP2C, GUCD1, BIN1, SLC49A4, ZNF41, UBE3C, STAG3, USP32, MIOS, TNIP1, KIAA0513, C10orf71, AOPEP, RNF144B, WDR81,
MAPT, ZNF142, KLHL27, B3GALNT2, KBTBD12, TACC2, SNED1, STON2, SNX19, SLC8B1, ZBTB43, SSH2, VCPIP1, ELMOD3, KIF16B, RGP1, ACOX1, ZFAT, DOP1B, STXBP5, ATP1A2, SETBP1, WDR37, RAPSN, ARHGAP10,
NFIC, ACAD9, ITIH6, HIVEP2, TMEM178B, JRK, SLC15A4, PDE4DIP, STIM1, FLCN, VEZF1, TADA2B, COL4A3, SOS2, MAP3K3, KIF1B, SYTL3, WDR7, ZBTB20, TTLL11, UNKL, ALDH3B1, PAX3, MBNL1, CUL4A,
TULP4, ANKRD39, ZZEF1, RETREG3, NRDC, ALDH1L1, NFIX, ZBTB18, VPS13D, DCTN4, FEM1A, STIMATE-MUSTN1, ESR1, ART1, GOLGA4, FKBP15, SQOR, SIX4, HSPA2, KCNJ11, PCDHGB1, NRDE2, TEAD1, CLIP4, NEIL2,
ZXDC, HECTD1, CD99L2, RALGAPA2, TMPRSS5, TMCC1, C1orf21, POU6F1, EYA4, FLII, TRAPPC9, ZBTB40, EML1, STAG3L3, EEPD1, ANKMY1, CH17-472G23.4, VPS52, CEP85, CACNA2D3, KCNS3, PPIP5K1, CXCR6, PADI2, ANKRD40,
TMEM108, TBX15, DPP8, SLC2A5, TAS1R3, ZC3H6, SH3RF3, MOB3C, CPM, CIPC, CNNM3, KICS2, CMYA5, UNC13B, SMYD4, DCAF8, PCDHGA1, COQ8A, MAPK12, TSPYL1, PHKG1, PDLIM3, BBS2, FBXO10, EPG5
